Organism: Homo sapiens
Source: Enrichr library Rummagene signatures
Set type: gene sets mined from supplementary tables of open-access papers
Resource: https://rummagene.com/

Labelled up (57):
- ACSL4 (acyl-CoA synthetase long chain family member 4)
- ACSM4 (acyl-CoA synthetase medium chain family member 4)
- ANP32A (acidic nuclear phosphoprotein 32 family member A)
- ANP32CP (acidic nuclear phosphoprotein 32 family member C, pseudogene)
- ANXA5 (annexin A5)
- BUB3 (BUB3 mitotic checkpoint protein)
- CAP1 (cyclase associated actin cytoskeleton regulatory protein 1)
- CKB (creatine kinase B)
- CRYAB (crystallin alpha B)
- CST5 (cystatin D)
- CTSB (cathepsin B)
- CTSL (cathepsin L)
- CTSV (cathepsin V)
- DLG1 (discs large MAGUK scaffold protein 1)
- DSPP (dentin sialophosphoprotein)
- DUT (deoxyuridine triphosphatase)
- EIF4A3 (eukaryotic translation initiation factor 4A3)
- FABP4 (fatty acid binding protein 4)
- FAXC (failed axon connections homolog, metaxin like GST domain containing)
- FTH1 (ferritin heavy chain 1)
- HEXA (hexosaminidase subunit alpha)
- HMGA2 (high mobility group AT-hook 2)
- HMGB2 (high mobility group box 2)
- HPGDS (hematopoietic prostaglandin D synthase)
- HSPA8 (heat shock protein family A (Hsp70) member 8)
- HSPB1 (heat shock protein family B (small) member 1)
- LAMC1 (laminin subunit gamma 1)
- LGALS4 (galectin 4)
- MPPED1 (metallophosphoesterase domain containing 1)
- MTA3 (metastasis associated 1 family member 3)
- MUC2 (mucin 2, oligomeric mucus/gel-forming)
- NASP (nuclear autoantigenic sperm protein)
- NEFH (neurofilament heavy chain)
- NUP50 (nucleoporin 50)
- NXN (nucleoredoxin)
- PBRM1 (polybromo 1)
- PRG4 (proteoglycan 4)
- PSMD13 (proteasome 26S subunit, non-ATPase 13)
- PXDN (peroxidasin)
- RAB11A (RAB11A, member RAS oncogene family)
- RRM1 (ribonucleotide reductase catalytic subunit M1)
- SARNP (SAP domain containing ribonucleoprotein)
- SDHA (succinate dehydrogenase complex flavoprotein subunit A)
- SORD (sorbitol dehydrogenase)
- SUCLG1 (succinate-CoA ligase GDP/ADP-forming subunit alpha)
- SUMO1 (small ubiquitin like modifier 1)
- TAGLN3 (transgelin 3)
- TPD52 (tumor protein D52)
- TPR (translocated promoter region, nuclear basket protein)
- UBE2L3 (ubiquitin conjugating enzyme E2 L3)
- UBE2L5 (ubiquitin conjugating enzyme E2 L5)
- UROC1 (urocanate hydratase 1)
- USP14 (ubiquitin specific peptidase 14)
- USP5 (ubiquitin specific peptidase 5)
- USP7 (ubiquitin specific peptidase 7)
- VPS13A (vacuolar protein sorting 13 homolog A)
- ZWILCH (zwilch kinetochore protein)

Gene list: PMC4131143-18 2014 1558 MOESM2 ESM.xlsx-2a D5 Vs YA up-Unnamed 7
Study: PMC4131143
